# Cowden syndrome 7

Organism: Xenopus tropicalis
Source: Alliance of Genome Resources disease annotations
Evidence codes: IEA electronic annotation

A Cowden syndrome that has material basis in heterozygous mutation in the SEC23B gene on chromosome 20p11.

Associated genes (1):
- sec23b (Sec23 homolog B, COPII coat complex component): implicated via orthology, IEA based on SEC23B (Hsa)

Identifier: DOID:0081003
Synonyms: CWS7
Parent terms: is a autosomal dominant disease; is a Cowden syndrome
